# axon ensheathment

Organism: Homo sapiens
Source: miEAA, miRPathDB GO Biological process mature

microRNAs (15):
hsa-miR-126-3p, hsa-miR-130b-3p, hsa-miR-146a-5p, hsa-miR-152-3p, hsa-miR-19a-3p, hsa-miR-200a-3p, hsa-miR-200c-3p, hsa-miR-205-5p, hsa-miR-29a-3p, hsa-miR-29b-3p, hsa-miR-422a, hsa-miR-451a, hsa-miR-494-3p, hsa-miR-663a, hsa-miR-9-3p
